Disease: Thyroid cancer, follicular
Species: Homo sapiens
Database: DisGeNET, curated associations
UMLS: C2931367
Class: Neoplastic Process

Associated genes (7):
- PPARG (peroxisome proliferator activated receptor gamma): score 0.34; CTD; 1 papers
- PAX8 (paired box 8): score 0.34; CTD; 1 papers
- CGA (glycoprotein hormones, alpha polypeptide): score 0.30; CTD; 1 papers
- HRAS (HRas proto-oncogene, GTPase): score 0.30; CTD; 0 papers
- NRAS (NRAS proto-oncogene, GTPase): score 0.30; CTD; 1 papers
- MINPP1 (multiple inositol-polyphosphate phosphatase 1): score 0.30; CTD; 0 papers
- SRGAP1 (SLIT-ROBO Rho GTPase activating protein 1): score 0.30; CTD; 0 papers
